serous cystadenocarcinoma
Homo sapiens, Alliance of Genome Resources disease annotations

A cystadenocarcinoma that derives from epithelial cells originating in glandular tissue forming serous lesions.

Identifier: DOID:3114
Synonyms: serous adenocarcinoma; serous carcinoma; serous cystadenocarcinomas; serous papillary cystadenocarcinoma ovary
Parent terms: is a cystadenocarcinoma
Child terms with annotated genes: ovary serous adenocarcinoma (2); endometrial serous adenocarcinoma (2)
Evidence codes: IAGP association of genotype and phenotype; IEP expression pattern

Associated genes (5):
- XPC (XPC complex subunit, DNA damage recognition and repair factor): implicated, IAGP PMID:21751198
- SGK1 (serum/glucocorticoid regulated kinase 1): marker, IEP PMID:11994539
- TP53 (tumor protein p53): marker, IEP PMID:16012716
- CDKN1A (cyclin dependent kinase inhibitor 1A): marker, IEP PMID:16012716
- LHCGR (luteinizing hormone/choriogonadotropin receptor): marker, IEP PMID:11994539

Further genes annotated to more specific terms (3):
BRCA2, BSG, POLE
